Organism: Drosophila melanogaster
Source: FlyEnrichr library GO Biological Process 2018
Set type: genes annotated to a Gene Ontology biological process

Genes (9):
emc bsh Dbx mid Hey oc Ppt1 CycE da

Gene list: neuron fate commitment (GO:0048663)
